# Tarichatoxin

Organism: Homo sapiens
Source: DSigDB
Evidence: text mining of abstracts

Genes named with it (45):
- ACOX2 (acyl-CoA oxidase 2): PMID 22452333, 23600391, 23139604, 24634596, 24714718, 21846997
- ADCY8 (adenylate cyclase 8): PMID 21530616, 24185041, 20138148, 23839776, 24036110
- APP (amyloid beta precursor protein): PMID 23070049, 18819729, 18819729, 23894463, 24742670
- ATP8A2 (ATPase phospholipid transporting 8A2): PMID 20566660, 22750882, 24719357, 22216213, 20498227, 22310312
- CA3 (carbonic anhydrase 3): PMID 22579606, 22179109, 23724089, 23392681, 20403414, 22442564
- CALCA (calcitonin related polypeptide alpha): PMID 21708955, 21237252, 22785022, 21683385, 22314222, 21103419
- CNR1 (cannabinoid receptor 1): PMID 22291615, 22291615, 21430649, 21430649, 22510304, 19961906
- COL9A2 (collagen type IX alpha 2 chain): PMID 22986623, 20054822, 22355369, 24424281, 22442564, 23382806
- CSF2RA (colony stimulating factor 2 receptor subunit alpha): PMID 19671068, 23238575, 21748357, 21683385, 23839776, 21300123
- F9 (coagulation factor IX): PMID 22960409, 22389134, 22389134, 24631471, 24421180
- GAD2 (glutamate decarboxylase 2): PMID 22723692, 22496528, 22700823, 23204068, 21964521
- GCG (glucagon): PMID 24443715, 24443715, 20933560, 20933560, 21224236, 21224236
- GCH1 (GTP cyclohydrolase 1): PMID 21310914, 21166807, 23045343, 23054585, 23345223, 20181796
- GFAP (glial fibrillary acidic protein): PMID 21853029, 21924311, 20544834, 19954890, 19954890
- GLP1R (glucagon like peptide 1 receptor): PMID 24443715, 20933560, 23927844, 23927844, 22075777, 22075777
- GRM2 (glutamate metabotropic receptor 2): PMID 24164653, 20888892, 20571220, 21064266, 21064266
- HTR4 (5-hydroxytryptamine receptor 4): PMID 22204801, 19747496, 24618127, 20050978, 20050978, 24704796
- INS (insulin): PMID 24719357, 23196128, 22075777, 20547976, 20236227
- KCNE3 (potassium voltage-gated channel subfamily E regulatory subunit 3): PMID 21734837, 22132179, 22392995, 23401571, 21596924, 24676211
- KISS1 (KiSS-1 metastasis suppressor): PMID 21051881, 22435872, 22649563, 22649563, 23351167
- MAPK3 (mitogen-activated protein kinase 3): PMID 21385874, 21471251, 21471251, 21145362, 22719057, 20212045
- MYLK (myosin light chain kinase): PMID 24073926, 23600391, 20221277, 24658813, 24468189
- NACC1 (nucleus accumbens associated 1): PMID 22968173, 21675872, 20410356, 20374421, 19426735, 24424281
- NAV1 (neuron navigator 1): PMID 21640979, 24211312, 22505150, 20470771, 24957987
- NONO (non-POU domain containing octamer binding): PMID 20494957, 20457199, 19610104, 22390944, 20467915, 20467915
- NPY (neuropeptide Y): PMID 22495583, 21159967, 22679419, 23045343, 20561896, 22378876
- OPRK1 (opioid receptor kappa 1): PMID 23587526, 20538042, 20538042, 23303062, 23303062
- P2RY2 (purinergic receptor P2Y2): PMID 20639779, 20875415, 22994306, 22994306, 20423703, 20083514
- POMC (proopiomelanocortin): PMID 23770090, 24617903, 20487238, 23671163, 22768175, 22378876
- PPT1 (palmitoyl-protein thioesterase 1): PMID 22679419, 22994938, 21895877, 22063626, 22063626, 21723862
- PRDX2 (peroxiredoxin 2): PMID 24148809, 22390944, 21938552, 19739246, 24335211, 22884625
- PRSS3 (serine protease 3): PMID 19694963, 22960409, 22389134, 24631471, 24421180
- REG3A (regenerating family member 3 alpha): PMID 24285882, 23873564, 22776445, 20615399, 20615399
- RHO (rhodopsin): PMID 20660250, 23420945, 21331693, 22363559, 22427957, 22219291
- SCN10A (sodium voltage-gated channel alpha subunit 10): PMID 23652835, 24211312, 22172548, 20020338, 24424281, 22271663
- SCN11A (sodium voltage-gated channel alpha subunit 11): PMID 23652835, 22172548, 20020338, 24424281, 22676202, 22870919
- SCN5A (sodium voltage-gated channel alpha subunit 5): PMID 20398673, 24210400, 22615072, 20651255, 21385874, 20448214
- SCN9A (sodium voltage-gated channel alpha subunit 9): PMID 21385874, 21634377, 21715690, 21715690, 19948241, 24424281
- SLC25A20 (solute carrier family 25 member 20): PMID 24478633, 22100445, 22954532, 20490740, 22998875, 23724089
- SLC6A3 (solute carrier family 6 member 3): PMID 21934537, 21820490, 21820490, 22723692, 20162034, 20044800
- SST (somatostatin): PMID 24723248, 24436002, 23392237, 23392237, 20626789, 20410192
- TNF (tumor necrosis factor): PMID 21048125, 23770090, 21895877, 22189061, 22189061, 21767519
- TRPA1 (transient receptor potential cation channel subfamily A member 1): PMID 20497466, 21372164, 21689654, 24460753, 23657286, 22426238
- VIP (vasoactive intestinal peptide): PMID 23435134, 23339175, 22903083, 20035804, 22994306, 21623932
- VTRNA1-1 (vault RNA 1-1): PMID 20439439, 22189061, 22420642, 23657286, 21292836, 22426238
